# Glucose Tolerance Test

Organism: Homo sapiens
Source: Harmonizome dataset dbGAP Gene-Trait Associations
Set type: trait
Association: gene-trait associations curated from genetic association studies
Measurement: genetic association by data aggregation from genome-wide association and other genetic association studies

A test to determine the ability of an individual to maintain homeostatis of blood glucose. It includes measuring blood glucose levels in a fasting state, and at prescribed intervals before and after oral glucose intake (75 or 100 g) or intravenous infusion (0.5 g/kg). (Experimental Factor Ontology, EFO_0004307)

Genes (13):
G6PC2, MTNR1B, GCKR, ADCY5, MADD, FADS1, CRY2, SLC2A2, GLIS3, GIPR, SLC30A8, TCF7L2, VPS13C
